Organism: Homo sapiens
Source: Enrichr library Elsevier Pathway Collection
Set type: genes taking part in a curated pathway
Resource: http://www.transgene.ru/disease-pathways/

Genes (19):
ELK4, DRD1, MAPK1, JUN, FOS, CREB1, GRIA1, MAP2K1, ELK1, SRF, MAPK3, GRIA2, DRD5, MAPKAPK2, TAC1, BRAF, GNAS, MAP2K2, RAP1A

Gene list: DRD1/5 Expression Targets
